Relations of Homo sapiens WARS1 in MSigDB transcription factor motif sets, through Pathway Commons

WARS1 has its expression controlled by CEBPD; ELK1; IL10; MEIS1; NF1; TGIF1.